Disease: Fetal hemoglobin determination
Species: Homo sapiens
Database: DisGeNET, all sources
UMLS: C0200695
Class: Laboratory Procedure

Score 0.1 to 0.3 (40):
CSNK2A1 HBM HBB HBD HBE1 HBG2 HBZ MCC NAP1L4 RRM1 STIM1 NPRL3 HBS1L BCL11A MMP26 PCIF1 CSMD1 OR51P1P OR52J2P OR52Q1P OR52H2P OR52B5P OR51G2 OR51E2 TRIM5
OR51L1 OR51N1P SYT9 OR52I2 UBQLNL OR51F1 OR51B5 OR52Z1 OR51B6 OR51M1 OR51I1 OR52E5 OR51A8P MIR4432 OLFM5P
